Cancer, Embryonal
Homo sapiens, DisGeNET, curated associations

UMLS: C0751364
Class: Neoplastic Process

Associated genes (15):
- BUB1B (BUB1 mitotic checkpoint serine/threonine kinase B): score 0.30; CTD; 1 papers
- CD9 (CD9 molecule): score 0.30; CTD; 1 papers
- DMRT1 (doublesex and mab-3 related transcription factor 1): score 0.30; CTD; 1 papers
- PHC1 (polyhomeotic homolog 1): score 0.30; CTD; 1 papers
- ERCC1 (ERCC excision repair 1, endonuclease non-catalytic subunit): score 0.30; CTD; 1 papers
- ERCC4 (ERCC excision repair 4, endonuclease catalytic subunit): score 0.30; CTD; 1 papers
- KITLG (KIT ligand): score 0.30; CTD; 2 papers
- POU5F1 (POU class 5 homeobox 1): score 0.30; CTD; 1 papers
- SCNN1A (sodium channel epithelial 1 subunit alpha): score 0.30; CTD; 1 papers
- SLC2A3 (solute carrier family 2 member 3): score 0.30; CTD; 1 papers
- TRIP13 (thyroid hormone receptor interactor 13): score 0.30; CTD; 1 papers
- GDF3 (growth differentiation factor 3): score 0.30; CTD; 1 papers
- ATF7IP (activating transcription factor 7 interacting protein): score 0.30; CTD; 1 papers
- NANOG (Nanog homeobox): score 0.30; CTD; 1 papers
- DPPA3 (developmental pluripotency associated 3): score 0.30; CTD; 1 papers
